# H322 Cytosol C2 30609389

Organism: Homo sapiens
Source: Enrichr library SubCell BarCode
Set type: proteins located in a subcellular compartment
Resource: http://www.subcellbarcode.org/

Genes (786):
DNAAF10, UBQLN2, EXOC2, CASKIN2, TCAF2, CCDC142, DNA2, FGD4, CAMKK1, DCAF8L2, MEAK7, DEDD2, DIAPH3, CAPZB, TSEN34, SMG5, HSPA2, PTPN14, PTP4A2, DEF8, NSMCE1, BLOC1S3, ACTBL2, HSPBAP1, SPATA7,
TGS1, CRYL1, SRP68, THG1L, KIF24, ABHD4, CDK2, CCDC88A, TTC9C, OSBPL6, HSPA1L, CDK16, STARD4, EIF1AY, TAF9, DUSP10, ITGB1BP1, CALCOCO2, PA2G4, DTNBP1, KCTD3, TLE5, RXRA, SNX3, GPS1,
PRKAR1B, POMP, URI1, BCL3, NAA16, DCP1B, ARMH3, CCDC28A, RPAP3, CSTPP1, KRIT1, TRUB1, UNC45A, SMC4, NAA35, STAM2, EIF4A1, INPP5B, POTEJ, ZUP1, SRP19, CCHCR1, VARS1, PPP2CB, ALKBH1,
APBA3, PRKACB, KRT80, TLE2, RASAL2, GGA2, TBKBP1, PPP1R21, PUS7L, CEP55, CDK4, VPS39, RAD51B, TAF7, LGALS3, TNKS2, TPGS2, TFCP2, THY1, YTHDF3, PRKACA, APEX2, ARCN1, LNX1, COPB2,
HPCAL1, EXOC8, RUVBL1, SELENBP1, MTMR10, PPP2R5B, CDR2, PHLDA3, BLOC1S6, RAD51, IQGAP2, TAOK3, UBR3, FRMD4B, PDXDC1, RGP1, FBRSL1, MOB4, WASF1, SHCBP1, LPIN2, PHLDB2, SEC13, RBX1, MSRB3,
CPEB3, PANK1, PDZD11, KCTD10, CUL4B, COPS4, KLHL20, ELK1, POTEI, XPO4, CUL4A, WDR35, STIL, ACTN2, PSD4, ANKRD50, RAD1, ARHGEF12, BCAS4, RUVBL2, CYFIP1, STRIP2, CEP97, CCDC124, XPO1,
RNF216, AMMECR1, ASNSD1, PRKAR2B, CEP192, MAP2, SAMD9, MEST, CLTB, GRK5, GGA1, MAP4K3, BNIP2, ZBTB3, UVRAG, SRP54, PARD6A, GGT7, RIDA, TNPO1, GBP3, FBXO44, FXYD3, XPO5, MEX3C,
LPAR5, HPS4, ARHGAP30, C21orf91, TANC2, STRA13, TRAPPC6B, CDH13, GFOD1, COPG1, ASIC1, KIFC2, FCHO2, C3orf38, CDC42EP1, DUS2, TTC5, LTN1, MYH10, SPON1, USP22, NUAK2, EXOC4, GIGYF1, SERPINF1,
HOMER3, KATNAL2, ALG13, WDR47, ZNF511, VPS33A, PHLPP2, PDE12, VCF1, LINS1, CEP104, HIVEP2, CCNB1, FBXO46, HDAC7, EEF1G, IQGAP1, VCAN, PARP14, TRAPPC9, PLCB3, ABI3BP, RUFY3, PHLDA2, ZMIZ1,
AP3B2, CFAP20, HORMAD1, TEN1, BMF, EYA4, MCC, KCTD13, SDCCAG8, PPP2R2C, SS18L1, CACUL1, HIP1R, TRAF7, E2F4, WDFY2, ANKS6, ISOC1, OTUD4, LRATD1, AMMECR1L, AEBP1, RB1, IFT74, USP32,
NPHP1, FAF1, HACE1, CPAMD8, ALDH2, SOWAHB, LRRC45, EXOC1, AHCYL2, EXOC7, TTC21B, RANGAP1, FERRY3, RCBTB1, HYI, CCND1, ZFYVE16, ARPC5L, KPTN, TLN2, EML5, SNX9, EIF4A2, ASB1, FAM117B,
CKAP5, ELK4, CBY1, SIK2, FAM89B, KIAA0586, MACF1, PDCD4, PRKAR2A, ACTR3, MAP1S, LIMCH1, PRMT9, DNAJC6, ETV4, PDE4DIP, PRMT5, C1orf198, TNPO2, PTGS2, CRYBG3, ACADL, TULP4, VPS8, SEC23B,
VPS11, WASHC5, METTL4, STARD7, ARAP2, CPB2, PPP1CB, WASHC4, PARP9, GLB1L, KPNA6, SRP72, TNPO3, RAB39B, PACRGL, CLTA, PTPN18, IFFO2, NBEAL1, HSPB8, C2CD4C, CFI, PRR14L, FCHSD2, DCAF11,
CARM1, ARHGEF11, MAPKBP1, MDFI, PHLDB3, EXOC5, PLS1, PPP3CA, IFT52, LRCH3, ANKRD10, PICALM, CPA6, VDR, NHSL1, ARF6, PCMTD1, OSER1, DNAJC18, SBF2, MYCBP, ABI2, GRB7, C10orf88, USP18,
UBAP2L, SCAND1, DYNLL1, LENG1, MSANTD2, MLX, JMY, VPS16, RAPGEF5, LMO7, CRACDL, ANKRD9, CHEK2, KLHL28, LONRF2, ARHGEF26, KLHL2, TJP2, EPN2, BAG5, RAD51C, ABI1, RPS6KA4, METTL23, TMEM14B,
NATD1, TIAM1, DYNLL2, PLEK2, SMAD5, ACTG1, SERPINB9, DOCK7, SPATA24, MITD1, SEC24D, LCP1, IFT80, IFT70A, COG6, VPS35L, WRAP73, ZNRF2, PLCB1, BICD1, HDAC9, VCP, ITCH, WASHC3, DENND6A,
LRRC14, TAOK1, EEF1D, TTC8, ASAP3, SLFN5, FEM1B, EIF4G3, AFTPH, SKIC8, CMTR2, BZW1, RB1CC1, BST1, RIMS3, TNFAIP8, COPS2, KAT8, OSBPL7, CLSTN1, XRCC3, STN1, TANC1, HSPA8, CSPG4,
PRMT2, CDC20, VPS53, NKIRAS2, CCDC181, MICAL3, NPRL2, RAPGEF3, NCK2, CCNB2, TDP1, FBXL3, CUEDC1, SCNM1, PELI2, SCYL1, AASDH, HMMR, SGSM2, DMTN, TRAK2, TNIK, KLHL17, SYNRG, DTX3L,
SIKE1, DZANK1, MED18, PPP1R15A, RPS6KC1, MORC4, WASH4P, SURF2, FHIT, ADD1, BUB1, STRIP1, MRNIP, EPS15, LRBA, ANKRD36C, PPP1R35, BCAS1, TRNT1, WDR77, TFCP2L1, ARMC7, MIB2, NECAB3, FAAP20,
PDIK1L, C6orf62, TRIM23, STXBP5L, PCBP4, ZFAND2B, ANKHD1, TGFBRAP1, TEC, CDK5, ZSWIM1, RASSF7, KPNA4, TCN1, SETD4, EIF4E, DEPDC5, FBP2, RGS12, SNX33, OCRL, ETS2, DTWD1, DYRK1A, WASHC2C,
LRCH1, TRAPPC4, SDC3, SYNJ1, TP53BP2, CHD1L, UNKL, POLL, AKNA, DCAF10, MAB21L4, MYO10, INAVA, DCAF7, WDR45B, TMOD2, CEP43, PPP1CA, RHPN1, ORM2, CPEB2, BECN1, STRN, EML3, USP53,
BAG6, CCDC88C, OPHN1, RIPK4, MOB3C, KCTD5, ST8SIA3, MNS1, SNRK, NAA11, STXBP6, SMAD3, BLOC1S4, TECPR2, WDR19, LDOC1, USP19, ELK3, STAMBPL1, TJP1, CDC42BPB, LNX2, CDC42BPG, CUL2, GEN1,
MTSS1, SETD3, EYA2, IQGAP3, PIP4K2A, PXK, KYAT3, SNX15, CASKIN1, SLAIN2, TRIT1, SCOC, HOMER2, APPL2, IER5, PRKAR1A, SACK1G, ARPC1B, TBCK, COPS3, RIT1, ABTB1, PCMTD2, CROCC, LZTR1,
SRGAP2, TJP3, SERPINC1, FCHO1, GFOD2, AFM, PARD6B, ABCF1, COPS5, VWDE, AHI1, ANXA6, CDC42EP2, PTPN9, LRRCC1, KLHL13, HIF1AN, CYTH3, KLHL22, NR1D1, ANKRA2, CCSER2, PIP4K2B, MEX3D, STUB1,
CUL5, PPP3R1, CCDC69, SMC2, PPP1R37, LRRC28, POLM, DNAJB2, BLOC1S2, RNF7, TAX1BP1, DUSP14, CNTRL, FBH1, STRN4, SMAD6, TNXB, EIF2A, HGS, APBA2, RNF187, SHROOM3, MB21D2, TRIM44, RBPMS,
CEP250, ORC4, CPAP, FEN1, PARD3B, VAV3, BRK1, EIF4G1, SMAD1, DAB2IP, EXOC3, DIP2A, AKAP13, OSBP2, ELOA2, SHROOM2, IFT22, ADAP2, CEP170B, DENND5A, PPFIA1, CUL1, LZTS2, CUL3, COPZ1,
RTKN2, CAPZA1, VPS18, PODN, DOCK5, USP38, ALS2CL, SPSB2, NBEA, MED20, NMT2, UBR2, TMEM238, DIS3L, FLAD1, SMC1B, NRBF2, UBR1, ARHGAP42, TOP1MT, RAB40C, GADD45B, PHTF2, CEP112, POLA2,
KPNA3, CEP170, TROAP, PARD3, ACTR3B, TLNRD1, MIA2, RNGTT, NMD3, IGFBP5, TMOD1, VPS52, DDX11, NCKAP1, PDRG1, ABTB2, RASA2, LUM, SCLT1, TMCO6, POLI, SNX27, LACTB2, CRYBG2, BARX2,
FAM120B, TNFAIP1, PPP2R3C, TRAPPC1, SHKBP1, STRN3, TRIM2, NIBAN1, PPP1R12B, DVL3, BPIFB1, UBXN11, NDEL1, IFT140, ATP5MC2, C8A, TXLNB, USPL1, KNSTRN, MPST, EDRF1, HIPK3, ZNF395, SOCS6, COPS7A,
AGAP3, ATG14, TRIM25, NEDD1, WDR55, SLC4A11, DPY30, SUFU, GTF3A, IPO13, CFAP46, EID2, FLII, MCRIP1, HSPA6, CAPN15, SLC4A4, ACTN3, MRFAP1L1, DOCK8, REV1, TNFAIP2, RIOK1, GGA3, WDR13,
AGAP1, MTMR4, BTBD7, FAM110A, TBC1D24, PJA1, ADAMTSL4, KLHL26, SPATA2L, CHRAC1, UBASH3B, RNF34, ARHGAP32, TDG, AKAP12, EHD2, AXIN1, MYT1L, GET4, FBXO21, ARPC1A, SPAG5, PER3, CEP76, PRKACG,
TOM1L2, PLEKHG4, PIH1D1, ACTN1, EXOC6B, COPS6, PPP3CB, PPP2R5C, TUT4, ACTR1A, ALMS1
